Organism: Homo sapiens
Source: Harmonizome dataset GDSC Cell Line Gene Expression Profiles
Set type: cell line
Association: gene-cell line associations by differential expression of gene across cell lines
Measurement: gene expression by microarray

High expression (123):
- DUOX2 (dual oxidase 2)
- RSAD2 (radical S-adenosyl methionine domain containing 2)
- OAS3 (2'-5'-oligoadenylate synthetase 3)
- SAMD9 (sterile alpha motif domain containing 9)
- AFG2B (AAA ATPase AFG2B)
- XAF1 (XIAP associated factor 1)
- UBE2L6 (ubiquitin conjugating enzyme E2 L6)
- IFIT2 (interferon induced protein with tetratricopeptide repeats 2)
- N4BP1 (NEDD4 binding protein 1)
- SP110 (SP110 nuclear body protein)
- TRIM31 (tripartite motif containing 31)
- IFIT3 (interferon induced protein with tetratricopeptide repeats 3)
- IFIT1 (interferon induced protein with tetratricopeptide repeats 1)
- HERC6 (HECT and RLD domain containing E3 ubiquitin protein ligase family member 6)
- OAS1 (2'-5'-oligoadenylate synthetase 1)
- CRYBB3 (crystallin beta B3)
- OAS2 (2'-5'-oligoadenylate synthetase 2)
- OASL (2'-5'-oligoadenylate synthetase like)
- RIGI (RNA sensor RIG-I)
- PLSCR1 (phospholipid scramblase 1)
- SAA4 (serum amyloid A4, constitutive)
- SERPINB4 (serpin family B member 4)
- GBP1 (guanylate binding protein 1)
- HLA-F (major histocompatibility complex, class I, F)
- TRIM5 (tripartite motif containing 5)
- RNF126 (ring finger protein 126)
- IFNGR1 (interferon gamma receptor 1)
- IFIT5 (interferon induced protein with tetratricopeptide repeats 5)
- TGM1 (transglutaminase 1)
- CFB (complement factor B)
- CEACAM7 (CEA cell adhesion molecule 7)
- SAMHD1 (SAM and HD domain containing deoxynucleoside triphosphate triphosphohydrolase 1)
- APOL1 (apolipoprotein L1)
- SERPINB3 (serpin family B member 3)
- IVL (involucrin)
- RNF114 (ring finger protein 114)
- ASCC3 (activating signal cointegrator 1 complex subunit 3)
- USP18 (ubiquitin specific peptidase 18)
- ISG15 (ISG15 ubiquitin like modifier)
- WTAP (WT1 associated protein)
- CSNK1G1 (casein kinase 1 gamma 1)
- IL1A (interleukin 1 alpha)
- TRIM14 (tripartite motif containing 14)
- CXCL11 (C-X-C motif chemokine ligand 11)
- IRF7 (interferon regulatory factor 7)
- APOL2 (apolipoprotein L2)
- MDM2 (MDM2 proto-oncogene)
- CLCA4 (chloride channel accessory 4)
- SDC4 (syndecan 4)
- IFI35 (interferon induced protein 35)
- LAMP3 (lysosome associated membrane protein 3)
- DRAM1 (DNA damage regulated autophagy modulator 1)
- TMEM40 (transmembrane protein 40)
- MPZL2 (myelin protein zero like 2)
- IL36G (interleukin 36 gamma)
- ULBP2 (UL16 binding protein 2)
- TOR1B (torsin family 1 member B)
- IRF9 (interferon regulatory factor 9)
- CYP24A1 (cytochrome P450 family 24 subfamily A member 1)
- HLA-G (major histocompatibility complex, class I, G)
- ADRB2 (adrenoceptor beta 2)
- TRIM22 (tripartite motif containing 22)
- DHRS9 (dehydrogenase/reductase 9)
- ATF3 (activating transcription factor 3)
- CCNC (cyclin C)
- ACE2 (angiotensin converting enzyme 2)
- RFC5 (replication factor C subunit 5)
- MX1 (MX dynamin like GTPase 1)
- SAA1 (serum amyloid A1)
- PEX3 (peroxisomal biogenesis factor 3)
- SCGB1A1 (secretoglobin family 1A member 1)
- CXCL10 (C-X-C motif chemokine ligand 10)
- CPM (carboxypeptidase M)
- IFIH1 (interferon induced with helicase C domain 1)
- LAP3 (leucine aminopeptidase 3)
- PDE8A (phosphodiesterase 8A)
- ARPC3 (actin related protein 2/3 complex subunit 3)
- PGLYRP4 (peptidoglycan recognition protein 4)
- MXD1 (MAX dimerization protein 1)
- SERPINB13 (serpin family B member 13)
- CASP8AP2 (caspase 8 associated protein 2)
- MAP2K1 (mitogen-activated protein kinase kinase 1)
- PTGS2 (prostaglandin-endoperoxide synthase 2)
- ZNF180 (zinc finger protein 180)
- HBEGF (heparin binding EGF like growth factor)
- IFI44 (interferon induced protein 44)
- F3 (coagulation factor III, tissue factor)
- PMAIP1 (phorbol-12-myristate-13-acetate-induced protein 1)
- PSME2 (proteasome activator subunit 2)
- TAP1 (transporter 1, ATP binding cassette subfamily B member)
- CHMP5 (charged multivesicular body protein 5)
- IQCB1 (IQ motif containing B1)
- DUOX1 (dual oxidase 1)
- SPRR3 (small proline rich protein 3)
- LGALS13 (galectin 13)
- GPN3 (GPN-loop GTPase 3)
- EIF2S2 (eukaryotic translation initiation factor 2 subunit beta)
- PCNA (proliferating cell nuclear antigen)
- SERPINB5 (serpin family B member 5)
- BLCAP (BLCAP apoptosis inducing factor)
- IRF1 (interferon regulatory factor 1)
- PLAAT2 (phospholipase A and acyltransferase 2)
- BLZF1 (basic leucine zipper nuclear factor 1)
- RPE (ribulose-5-phosphate-3-epimerase)
- IFI6 (interferon alpha inducible protein 6)
- GTF3C4 (general transcription factor IIIC subunit 4)
- PEX7 (peroxisomal biogenesis factor 7)
- TRIM21 (tripartite motif containing 21)
- CDKN1A (cyclin dependent kinase inhibitor 1A)
- NAE1 (NEDD8 activating enzyme E1 subunit 1)
- IDO1 (indoleamine 2,3-dioxygenase 1)
- BPNT1 (3'(2'), 5'-bisphosphate nucleotidase 1)
- KLK10 (kallikrein related peptidase 10)
- CEACAM1 (CEA cell adhesion molecule 1)
- APAF1 (apoptotic peptidase activating factor 1)
- TOR1A (torsin family 1 member A)
- TNFSF10 (TNF superfamily member 10)
- KLK7 (kallikrein related peptidase 7)
- CASP7 (caspase 7)
- TDRD7 (tudor domain containing 7)
- PARP12 (poly(ADP-ribose) polymerase family member 12)
- RTP4 (receptor transporter protein 4)
- SAR1A (secretion associated Ras related GTPase 1A)

Low expression (173):
CNNM2, TRMT112, COMMD3, PER1, SETD4, STX10, LSM7, RHOF, ATP5ME, ATP5MC2, SFSWAP, GRIN1, CS, WDR37, PAN2, SEPHS1, AAAS, CLEC4E, DPM3, AMT, HIGD2A, GDI2, TMA7, SLIT1, PPFIA3,
NDUFA2, AREG, ESYT1, ALKBH4, SIRT6, ATP5MC1, SNRPD2, CREM, RASIP1, PLCH1, UBE4B, AGT, JADE1, LHX1, RAPSN, NRDC, ABCB8, ZNF702P, PDE4B, CRY2, ARNT, RAB33A, FOXO4, ZNHIT1, ASIC1,
MTPAP, UQCR10, COX6C, SCD, SERF2, LRRC23, H6PD, DYNC1H1, NUDT3, ANAPC5, NEUROD2, PFDN5, OPRM1, DBI, OCM, BLOC1S1, BMI1, PLA2G6, STAB2, BANP, APBB2, EZH1, CD79A, SREBF2, GPR85,
PDE1C, IQCC, DOCK4, WAC, ALPK1, PITRM1, ZNF468, MACO1, UBTD1, ATP5F1C, ARSA, ZHX3, CLCN4, DDX23, UQCRC1, CAMTA1, MICU1, GNPAT, SNX27, UPF2, ITIH2, NRG2, LUC7L, EIF3L, TNRC6B,
PIK3R5, AKT2, CLCN3, OGFOD2, SBNO1, SSR2, MCRS1, KCNAB3, MRPS34, TGFB3, GNB3, TREM2, LAMTOR5, KMT5A, SMUG1, DDC, IQSEC2, USP53, CBLB, DPH5, HECTD3, MAZ, DLEU1, NOL12, MLEC,
VKORC1, DCTN1, NEUROG2, SLC25A20, COXFA4, SEC31A, SORBS1, PNMT, NIPSNAP1, SLC22A7, PPP3R1, ANGPT2, TARBP2, H2AC13, PFDN6, SEC61G, JRK, STIMATE, GTF3A, PPP2R5C, WDR48, NTHL1, UBA52, RBM17, PIP4K2B,
SLC2A11, PCGF1, NAALAD2, MRPL33, ZNF669, UFC1, RBPJ, PITX3, GATB, CALCR, HTT, HCFC1R1, ZNF695, ABHD6, KLHL25, GNG7, MIP, NABP2, GRWD1, OLFML2B, COX6B1, ZRSR2P1, RPRM

Set: BPH-1
Human benign prostate hyperplasia; prostate epithelial cells from a 68-year-old man with benign prostate hyperplasia; cells were immortalized with SV-40 large T-antigen; cells were described to express cytokeratins 8, 18, and 19 (but not 14) and to metabolize prostatic androgens. (BRENDA Tissue and Enzyme Source Ontology, BTO_0001323)
